Organism: Mus musculus
Source: Mouse Genome Informatics, Mammalian Phenotype annotations of single-gene genotypes

Genes whose perturbation gives this phenotype (2):
- Dnah11 (dynein, axonemal, heavy chain 11): Dnah11<b2b2349Clo>/Dnah11<b2b2349Clo>
- Dnah5 (dynein, axonemal, heavy chain 5): Dnah5<b2b002Clo>/Dnah5<b2b002Clo>

Phenotype: biventricular, ambiguous atrioventricular connection
Identifier: MP:0011511
Parent terms: is a abnormal heart atrium and ventricle connection
